Gene list: TG(22:1(13Z)/20:2n6/18:3(6Z,9Z,12Z))
Species: Homo sapiens
Database: Harmonizome dataset HMDB Metabolites of Enzymes
Link: http://www.hmdb.ca/metabolites/HMDB51700
Set type: metabolite
Association: protein-metabolite associations by manual literature curation
Measurement: association by literature curation

Genes (34):
APOA1, APOA4, APOA5, APOB, APOC3, APOE, CD36, CEL, CES1, CETP, CPT1A, CPT1B, CPT2, DGAT1, DGAT2, LIPA, LIPC, LIPE, LIPF, LIPG, LPL, MGLL, MOGAT1, MOGAT2, MOGAT3,
MTTP, P4HB, PLB1, PNLIP, PNLIPRP1, PNLIPRP2, PNPLA3, PNPLA4, SLC27A1
